extrinsic component of mitochondrial inner membrane (GO:0031314)
Homo sapiens, miEAA, GO Annotations indirect mature

microRNAs (94):
- hsa-let-7a-5p
- hsa-let-7b-5p
- hsa-let-7c-5p
- hsa-let-7d-5p
- hsa-let-7e-5p
- hsa-let-7f-5p
- hsa-let-7g-5p
- hsa-let-7i-5p
- hsa-miR-1-3p
- hsa-miR-1184
- hsa-miR-124-3p
- hsa-miR-125a-3p
- hsa-miR-1273h-5p
- hsa-miR-1323
- hsa-miR-149-3p
- hsa-miR-1827
- hsa-miR-1915-3p
- hsa-miR-193b-5p
- hsa-miR-197-3p
- hsa-miR-2113
- hsa-miR-212-5p
- hsa-miR-30b-3p
- hsa-miR-31-3p
- hsa-miR-3155a
- hsa-miR-3155b
- hsa-miR-3170
- hsa-miR-3190-5p
- hsa-miR-3192-5p
- hsa-miR-3675-3p
- hsa-miR-3689a-3p
- hsa-miR-3689b-3p
- hsa-miR-3689c
- hsa-miR-374c-3p
- hsa-miR-378a-5p
- hsa-miR-3926
- hsa-miR-3927-3p
- hsa-miR-3934-5p
- hsa-miR-411-5p
- hsa-miR-4312
- hsa-miR-4418
- hsa-miR-4436b-5p
- hsa-miR-4451
- hsa-miR-4458
- hsa-miR-4500
- hsa-miR-4649-3p
- hsa-miR-4684-5p
- hsa-miR-4722-5p
- hsa-miR-4726-3p
- hsa-miR-4728-5p
- hsa-miR-4733-5p
- hsa-miR-4735-5p
- hsa-miR-4757-5p
- hsa-miR-4775
- hsa-miR-4786-5p
- hsa-miR-484
- hsa-miR-490-3p
- hsa-miR-5010-3p
- hsa-miR-509-3-5p
- hsa-miR-509-5p
- hsa-miR-548c-3p
- hsa-miR-548o-3p
- hsa-miR-548s
- hsa-miR-5582-3p
- hsa-miR-590-3p
- hsa-miR-615-3p
- hsa-miR-640
- hsa-miR-655-5p
- hsa-miR-6744-3p
- hsa-miR-6764-5p
- hsa-miR-6771-3p
- hsa-miR-6778-3p
- hsa-miR-6779-5p
- hsa-miR-6780a-5p
- hsa-miR-6785-5p
- hsa-miR-6790-3p
- hsa-miR-6799-5p
- hsa-miR-6808-5p
- hsa-miR-6821-3p
- hsa-miR-6831-5p
- hsa-miR-6832-5p
- hsa-miR-6840-3p
- hsa-miR-6849-3p
- hsa-miR-6855-5p
- hsa-miR-6878-3p
- hsa-miR-6883-5p
- hsa-miR-6890-5p
- hsa-miR-6893-5p
- hsa-miR-6894-5p
- hsa-miR-7106-5p
- hsa-miR-7156-3p
- hsa-miR-764
- hsa-miR-7851-3p
- hsa-miR-940
- hsa-miR-98-5p
